# protein kinase activity

Organism: Danio rerio
Source: ZFIN single-gene phenotypes, by affected structure or process
Aspect: molecular function

Catalysis of the phosphorylation of an amino acid residue in a protein, usually according to the reaction: a protein + ATP = a phosphoprotein + ADP.

Genes whose perturbation gives this phenotype (2):
- prkar1aa (protein kinase, cAMP-dependent, regulatory, type I, alpha (tissue specific extinguisher 1) a): (increased occurrence) TL + MO1-prkar1aa ZDB-PUB-091221-29
- prrc1 (proline-rich coiled-coil 1): (decreased occurrence) TL + MO2-prrc1 ZDB-PUB-091221-29; (decreased occurrence) TL + MO1-prrc1 ZDB-PUB-091221-29

Further genes annotated to more specific terms (16):
tbxta, ryr3, camk2b2, camk2b1, camk2g1, pkd2, cdk5, kmt2d, camk2g2, rpl11, camk2a, mtmr8, rps7, uchl3, gipc1, rps3a

Identifier: GO:0004672
Parent terms: is a kinase activity; is a phosphotransferase activity, alcohol group as acceptor; is a catalytic activity, acting on a protein
Child terms with annotated genes: protein serine/threonine kinase activity (14); protein serine/threonine/tyrosine kinase activity (2); cyclin-dependent protein kinase activity (1)
